Organism: Nakaseomyces glabratus CBS 138
Source: Gene Ontology annotations
Aspect: biological process
Evidence codes: IEA electronic annotation

Genes annotated directly (1):
- CAGL0L02211g: acts upstream of or within, IEA

GO term: regulation of receptor recycling
Any process that modulates the frequency, rate, or extent of receptor recycling.
Identifier: GO:0001919
Parent terms: is a regulation of signaling; is a regulation of macromolecule metabolic process
Regulates: regulates receptor recycling
